Gene list: CTNNBIP1
Species: Homo sapiens
Database: Harmonizome dataset Pathway Commons Protein-Protein Interactions
Description: catenin, beta interacting protein 1. The protein encoded by this gene binds CTNNB1 and prevents interaction between CTNNB1 and TCF family members. The encoded protein is a negative regulator of the Wnt signaling pathway. Two transcript variants encoding the same protein have been found for this gene. [provided by RefSeq, Jul 2008] (NCBI Entrez Gene Database, 56998)
Link: http://www.ncbi.nlm.nih.gov/gene/56998
Set type: interacting protein
Association: protein-protein associations from low-throughput or high-throughput protein-protein interaction data
Measurement: association by data aggregation

Genes (22):
CPVL, EMD, UBC, ELAVL1, NACA4P, CTNNB1, JUP, NRF1, CASP4, CDH5, RUVBL2, BEND5, PPP2R1A, APC, CTSA, RPA3, GOT2, GLB1, TCF7L2, CTNNA2, AR, PNMA2
